Organism: Homo sapiens
Source: Harmonizome dataset GO Biological Process Annotations 2015
Set type: biological process

Genes (10):
DICER1, SNIP1, PRKRA, TERT, AGO1, RBM3, AGO3, TARBP2, AGO4, AGO2

Gene set: dsrna fragmentation
Cleavage of double-stranded RNA molecules by an RNaseIII-family enzyme to produce small RNAs (generally 20-30 nucleotides, depending on species) with biological function. (Gene Ontology, GO_0031050)
Link: http://amigo.geneontology.org/amigo/term/GO:0031050
